Organism: Sus scrofa
Source: Gene Ontology annotations
Aspect: molecular function
Evidence codes: IBA biological aspect of ancestor; IEA electronic annotation

Genes annotated directly (1):
- MINPP1 (multiple inositol-polyphosphate phosphatase 1): enables, IBA; IEA

GO term: inositol-1,4,5,6-tetrakisphosphate 6-phosphatase activity
Catalysis of the reaction: 1D-myo-inositol 1,4,5,6-tetrakisphosphate + H2O = 1D-myo-inositol 1,4,5-trisphosphate + phosphate.
Identifier: GO:0030352
Parent terms: is a inositol tetrakisphosphate phosphatase activity
